Pathway: Biosynthesis of electrophilic ω-3 PUFA oxo-derivatives
Species: Rattus norvegicus
Database: Reactome, Enrichment Map gene sets
Identifier: R-RNO-9027604.1
Note: members projected from human orthologs

Genes (2):
Alox5 Ptgs2
